abnormal anterior horn cell morphology
Homo sapiens, Harmonizome dataset HPO Gene-Disease Associations

Any anomaly of the anterior horn cell. (Human Phenotype Ontology, HP_0006802)

Link: http://compbio.charite.de/hpoweb/showterm?id=HP:0006802
Set type: phenotype
Association: gene-phenotype associations by mapping disease genes to disease phenotypes
Measurement: association by data aggregation

Genes (8):
- ASAH1 (N-acylsphingosine amidohydrolase 1)
- IGHMBP2 (immunoglobulin mu DNA binding protein 2)
- SETX (senataxin)
- SMN1 (survival of motor neuron 1, telomeric)
- SOD1 (superoxide dismutase 1)
- TFG (trafficking from ER to golgi regulator)
- UBA1 (ubiquitin like modifier activating enzyme 1)
- VRK1 (VRK serine/threonine kinase 1)
